Disease: Fazio-Londe disease
Species: Xenopus tropicalis
Database: Alliance of Genome Resources disease annotations
Description: A progressive bulbar palsy that is characterized by motor, sensory and cranial neuronopathy and that has material basis in homozygous mutation in the C20ORF54 gene on chromosome 20p13.
Identifier: DOID:0080632
Synonyms: childhood progressive bulbar palsy; Fazio Londe syndrome; progressive bulbar palsy of childhood; riboflavin transporter deficiency neuronopathy
Parent terms: is a autosomal recessive disease; is a progressive bulbar palsy
Evidence codes: IEA electronic annotation

Associated genes (1):
- slc52a3 (solute carrier family 52 (riboflavin transporter), member 3): implicated via orthology, IEA based on SLC52A3 (Hsa)
